Organism: Rattus norvegicus
Source: Rat Genome Database disease ontology annotations
Evidence codes: ISO sequence orthology

Genes annotated directly (1):
- Nefl (neurofilament light chain): ISO from OMIM; ISO from ClinVar PMID:12477167

Disease: Charcot-Marie-Tooth disease dominant intermediate G
A Charcot-Marie-Tooth disease intermediate type that has material basis in heterozygous mutation in the NEFL gene on chromosome 8p21.
Identifier: DOID:0080294
Parent terms: is a Charcot-Marie-Tooth disease intermediate type; is a autosomal dominant disease
